DrugBank Drug Targets
Organism: Homo sapiens
Source: Harmonizome
Sets of proteins targeted by drugs by manual literature curation

## 5-(4-METHYL-BENZOYLAMINO)-BIPHENYL-3,4'-DICARBOXYLIC ACID 3-DIMETHYLAMIDE-4'-HYDROXYAMIDE
Genes: HDAC8

## Triglu-5-Formyl-Tetrahydrofolate
Genes: SHMT1

## Phenylalanine-N-Sulfonamide
Genes: CPA1

## Formycin
Genes: MTAP

## 4-(Aminosulfonyl)-N-[(4-Fluorophenyl)Methyl]-Benzamide
Genes: CA2

## 2,4-Diamino-6-Phenyl-5,6,7,8,-Tetrahydropteridine
Genes: NOS3

## 2-(CYCLOHEXYLMETHYLAMINO)-4-(PHENYLAMINO)PYRAZOLO[1,5-A][1,3,5]TRIAZINE-8-CARBONITRILE
Genes: CSNK2A1

## (1S)-1-CYCLOPROPYL-2-[(2S)-4-(2,5-DIFLUOROPHENYL)-2-PHENYL-2,5-DIHYDRO-1H-PYRROL-1-YL]-2-OXOETHANAMINE
Genes: KIF11

## D-leucyl-N-(3-chlorobenzyl)-L-prolinamide
Genes: F2

## (4aS)-5-[(2,4-diaminopteridin-6-yl)methyl]-4a,5-dihydro-2H-dibenzo[b,f]azepin-8-ol
Genes: DHFR

## 3-Hydroxymethyl-5-Aziridinyl-1methyl-2-[1h-Indole-4,7-Dione]-Propanol
Genes: NQO1

## (2S)-2-hydroxy-2-methyl-N-[4-nitro-3-(trifluoromethyl)phenyl]-3-(pentafluorophenoxy)propanamide
Genes: AR

## 4,4'-BIS([H]METHYLSULFONYL)-2,2',5,5'-TETRACHLOROBIPHENYL
Genes: SCGB1A1

## (2E)-3-(2-OCT-1-YN-1-YLPHENYL)ACRYLIC ACID
Genes: ALOX15

## (10ALPHA,13ALPHA,14BETA,17ALPHA)-17-HYDROXYANDROST-4-EN-3-ONE
Genes: AKR1C1, AKR1C2

## N'-(5-CHLORO-1,3-BENZODIOXOL-4-YL)-N-(3-MORPHOLIN-4-YLPHENYL)PYRIMIDINE-2,4-DIAMINE
Genes: EPHB4

## 6-(3-METHYL-1,4-DIOXO-1,4-DIHYDRONAPHTHALEN-2-YL)HEXANOIC ACID
Genes: GSR

## 8-ethyl-3,10,10-trimethyl-4,5,6,8,10,12-hexahydropyrazolo[4',3':6,7]cyclohepta[1,2-b]pyrrolo[2,3-f]indol-9(1H)-one
Genes: AURKA

## Acetic acid
A simple monocarboxylic acid containing two carbons. (Chemical Entities of Biological Interest Ontology, CHEBI_15366)
Genes: SLC16A1, SLCO2B1

## (11alpha,14beta)-11,17,21-trihydroxypregn-4-ene-3,20-dione
Genes: SERPINA6

## 2-[4-(3-METHYL-1H-PYRAZOL-4-YL)PHENYL]ETHANAMINE
Genes: PKIA, PRKACA

## METHYL N-[(2',4'-DIFLUORO-4-HYDROXY-5-IODOBIPHENYL-3-YL)CARBONYL]-BETA-ALANINATE
Genes: TTR

## Methyl Mercury Ion
Genes: CA2, CDC25B, MGAT1

## (R)-1-Para-Nitro-Phenyl-2-Azido-Ethanol
Genes: LGALS9

## 5-HEPTYL-6-HYDROXY-1,3-BENZOTHIAZOLE-4,7-DIONE
A benzothiazole that has formula C14H17NO3S. (Chemical Entities of Biological Interest Ontology, CHEBI_41911)
Genes: CYC1, UQCR10, UQCRB, UQCRFS1

## 4-[5-(3-IODO-PHENYL)-2-(4-METHANESULFINYL-PHENYL)-1H-IMIDAZOL-4-YL]-PYRIDINE
Genes: MAPK14

## (CHLOROACETYL)CARBAMIC ACID (3R,4S,5S,5R)-5-METHOXY-4-[(2R,3R)-2-METHYL-3-(3-METHYL-2-BUTENYL)OXIRANYL]-1-OXASPIRO[2.5]OCT-6-YL ESTER
Genes: METAP2

## 1-Hydroxy-2-S-Glutathionyl-3-Para-Nitrophenoxy-Propane
Genes: GSTM4

## 2-(4-CHLOROBENZYLAMINO)-4-(PHENYLAMINO)PYRAZOLO[1,5-A][1,3,5]TRIAZINE-8-CARBONITRILE
Genes: CSNK2A1

## 7,9-Dihydro-1h-Purine-2,6,8(3h)-Trione
An oxopurine in which the purine ring is substituted by oxo groups at positions 2, 6, and 8. (Chemical Entities of Biological Interest Ontology, CHEBI_17775)
Genes: PYGL

